Emballonura alecto: curated Gene Ontology annotations
Source: UniProt-GOA
Evidence codes: ISS sequence or structural similarity

NADH dehydrogenase (ubiquinone) activity (molecular function, GO:0008137)
- MT-ND1 (NADH-ubiquinone oxidoreductase chain 1): enables, ISS

mitochondrial electron transport, NADH to ubiquinone (biological process, GO:0006120)
- MT-ND1: involved in, ISS

mitochondrial respiratory chain complex I assembly (biological process, GO:0032981)
- MT-ND1: involved in, ISS

mitochondrial inner membrane (cellular component, GO:0005743)
- MT-ND1: located in, ISS
